# PAK5 human kinase ARCHS4 coexpression

Organism: Homo sapiens
Source: Enrichr library ARCHS4 Kinases Coexp
Set type: genes whose expression correlates most with the named gene across public RNA-seq samples
Resource: http://amp.pharm.mssm.edu/archs4

Genes (299):
ABI2, AC007906.1, ACTL6B, ADD2, ADGRL3, AKAP9, AKT3, AMER2, ANK2, ANK3, ANKRD12, ANKRD36, ANKRD36B, ANKRD46, ANKS1B, APBA1, APBB1, APC, APLP1, ARHGAP21, ARHGEF9, ARK2C, ASTN1, ATAT1, ATCAY,
ATL1, ATP6V1G2, ATP8A2, BACH2, BEND5, BEX1, BEX2, BEX4, BMERB1, BRSK2, CACNA1E, CADM2, CAMTA1, CCDC184, CCDC88A, CCNI, CD200, CDK5R1, CELF3, CELF4, CELF5, CEP170, CHCHD4P3, CHL1, CLASP2,
CLHC1, CLIP3, CORO2B, CRMP1, CSMD3, CSRNP3, CTNNA2, CTNND2, CTTNBP2, CXADR, DACT1, DCC, DCLK1, DGKI, DISP2, DLG2, DLGAP1, DNER, DNM3, DPF1, DPP6, DPYSL2, DPYSL3, DPYSL4, DPYSL5,
DRAXIN, DYNLT2B, EIF1B, ELAVL2, ELAVL3, ELAVL4, ENC1, ENO2, EPHA5, FAM229B, FAXC, FEZ1, FLRT1, FNBP1L, FOXG1, FRRS1L, FUT9, FXYD6, FZD3, GABBR2, GAP43, GDAP1, GDAP1L1, GDI1, GLRA2,
GNAO1, GNG2, GNG3, GPC2, GPM6A, GRIA1, GRIA2, GRIA4, GRK4, GRM5, GRM7, GSTA4, HCN3, HECW1, HMGB1P14, HSBP1, HSDL1, IGSF21, INA, JAKMIP2, JPH4, JPT1, KALRN, KBTBD6, KDM5B,
KIAA0408, KIAA1549, KIDINS220, KIF1B, KIF21A, KIF3A, KIF3C, KIF5C, KIFAP3, KLC1, KLF7, KMT2E, LHX2, LRRC49, LRRC7, LRRTM2, LSAMP, LY6H, MAF, MAGED4, MAGED4B, MAP1B, MAP2, MAP6, MAPK10,
MAPK8, MAPT, MARCKSL1, MARK1, MATCAP1, MLLT11, MPP3, MSANTD3-TMEFF1, MYT1, MYT1L, NACAD, NAP1L3, NBEA, NCAM1, NCAN, NDRG4, NEDD4L, NETO2, NEXMIF, NFASC, NGRN, NMNAT2, NOL4, NOVA1, NREP,
NRXN3, NSG2, NTRK3, NUDT3, OSBPL9P4, OTP, PAFAH1B3, PAK3, PALM, PANK1, PARP6, PCLO, PFN2, PGAP1, PGM2L1, PHACTR3, PKIA, PLXNA2, PNMA1, PNMA8A, POU3F3, PPFIA2, PPP2R2B, PRRT2, PSD2,
PTPRD, PTPRO, RAB3A, RAB3C, RAB41, RAB6B, RALGPS1, RALYL, RBFOX2, RBM18, REEP1, REEP2, ROBO2, RP11-76H14.2, RP11-82O19.2, RP3-403A15.5, RTF1, RTN1, RTN3, RUFY2, RUFY3, RUNX1T1, SBK1, SCN2A, SCN3A,
SCN3B, SEPTIN3, SERINC1, SETBP1, SEZ6L2, SGIP1, SHISA7, SIAH3, SLAIN1, SLIT1, SLITRK1, SNAP91, SOBP, SOX11, SOX4, SRGAP1, SRGAP3, SRRM3, SRRM4, SS18L1, ST8SIA2, STMN1, STMN2, STMN4, STOX2,
STXBP1, SULT4A1, SV2A, SVOP, SYT1, SYT11, TAGLN3, TCAF1, TCEAL2, TCEAL7, TCF4, TERF2IP, TMEM121B, TMEM130, TMEM145, TMEM169, TMEM178B, TMEM35A, TMEM59L, TMOD2, TMPOP2, TMSB15A, TRIM2, TRO, TTBK1,
TTC3, TTC9B, TTLL7, TUBA1A, TUBB2A, TUBB2B, TUBB3, UCHL1, USP11, VSTM2A, WASF1, XKR4, XPR1, YPEL1, ZBTB18, ZC2HC1A, ZCCHC12, ZFTA, ZNF286B, ZNF292, ZNF382, ZNF462, ZNF536, ZNF821
